RUNDC1 (Homo sapiens): relations recorded in MSigDB transcription factor motif sets

RUNDC1 has its expression controlled by HIF1A; MYOD1; MYOG; REPIN1; SP1; SRF.